Gene list: GOBP_ATP_SYNTHESIS_COUPLED_ELECTRON_TRANSPORT
Species: Mus musculus
Database: MSigDB 2026.2.Mm, GO biological process
Description: ATP synthesis coupled electron transport
Exact source: GO:0042773

Members (80):
- Bdnf (brain derived neurotrophic factor)
- Bid (BH3 interacting domain death agonist)
- Ccnb1 (cyclin B1)
- Cdk1 (cyclin dependent kinase 1)
- Coq7 (demethyl-Q 7)
- Coq9 (coenzyme Q9)
- Cox4i1 (cytochrome c oxidase subunit 4I1)
- Cox4i2 (cytochrome c oxidase subunit 4I2)
- Cox5a (cytochrome c oxidase subunit 5A)
- Cox5b (cytochrome c oxidase subunit 5B)
- Cox6a1 (cytochrome c oxidase subunit 6A1)
- Cox6a2 (cytochrome c oxidase subunit 6A2)
- Cox7a1 (cytochrome c oxidase subunit 7A1)
- Cox7a2 (cytochrome c oxidase subunit 7A2)
- Cox7a2l (cytochrome c oxidase subunit 7A2 like)
- Cox7b (cytochrome c oxidase subunit 7B)
- Cox7b2 (cytochrome c oxidase subunit 7B2)
- Cox7c (cytochrome c oxidase subunit 7C)
- Cox8a (cytochrome c oxidase subunit 8A)
- Cox8b (cytochrome c oxidase subunit 8B)
- Cox8c (cytochrome c oxidase subunit 8C)
- Cyc1 (cytochrome c-1)
- Cycs (cytochrome c, somatic)
- Cyct (cytochrome c, testis)
- Dguok (deoxyguanosine kinase)
- Dld (dihydrolipoamide dehydrogenase)
- Dnajc15 (DnaJ heat shock protein family (Hsp40) member C15)
- Fmc1 (formation of mitochondrial complex V assembly factor 1)
- Iscu (iron-sulfur cluster assembly enzyme)
- Mir451a (microRNA 451a)
- Mir451b (microRNA 451b)
- mt-Co2 (cytochrome c oxidase II, mitochondrial)
- mt-Co3 (cytochrome c oxidase III, mitochondrial)
- mt-Cytb (cytochrome b, mitochondrial)
- mt-Nd1 (NADH dehydrogenase 1, mitochondrial)
- mt-Nd2 (NADH dehydrogenase 2, mitochondrial)
- mt-Nd3 (NADH dehydrogenase 3, mitochondrial)
- mt-Nd4 (NADH dehydrogenase 4, mitochondrial)
- mt-Nd4l (NADH dehydrogenase 4L, mitochondrial)
- mt-Nd5 (NADH dehydrogenase 5, mitochondrial)
- mt-Nd6 (NADH dehydrogenase 6, mitochondrial)
- Mtch2 (mitochondrial carrier 2)
- Ndufa10 (NADH:ubiquinone oxidoreductase subunit A10)
- Ndufa11 (NADH:ubiquinone oxidoreductase subunit A11)
- Ndufa12 (NADH:ubiquinone oxidoreductase subunit A12)
- Ndufa4l2
- Ndufa7 (NADH:ubiquinone oxidoreductase subunit A7)
- Ndufa8 (NADH:ubiquinone oxidoreductase subunit A8)
- Ndufb2 (NADH:ubiquinone oxidoreductase subunit B2)
- Ndufb3 (NADH:ubiquinone oxidoreductase subunit B3)
- Ndufb6 (NADH:ubiquinone oxidoreductase subunit B6)
- Ndufb8 (NADH:ubiquinone oxidoreductase subunit B8)
- Ndufb9 (NADH:ubiquinone oxidoreductase subunit B9)
- Ndufc2 (NADH:ubiquinone oxidoreductase subunit C2)
- Ndufs1 (NADH:ubiquinone oxidoreductase core subunit S1)
- Ndufs2 (NADH:ubiquinone oxidoreductase core subunit S2)
- Ndufs3 (NADH:ubiquinone oxidoreductase core subunit S3)
- Ndufs6 (NADH:ubiquinone oxidoreductase core subunit S6)
- Ndufs7 (NADH:ubiquinone oxidoreductase core subunit S7)
- Ndufs8 (NADH:ubiquinone oxidoreductase core subunit S8)
- Ndufv1 (NADH:ubiquinone oxidoreductase core subunit V1)
- Ndufv2 (NADH:ubiquinone oxidoreductase core subunit V2)
- Ndufv3 (NADH:ubiquinone oxidoreductase core subunit V3)
- Park7 (Parkinson disease (autosomal recessive, early onset) 7)
- Pink1 (PTEN induced putative kinase 1)
- Sdha (succinate dehydrogenase complex, subunit A, flavoprotein (Fp))
- Sdhaf2 (succinate dehydrogenase complex assembly factor 2)
- Sdhb (succinate dehydrogenase complex, subunit B, iron sulfur (Ip))
- Sdhc (succinate dehydrogenase complex, subunit C, integral membrane protein)
- Sdhd (succinate dehydrogenase complex, subunit D, integral membrane protein)
- Snca (synuclein, alpha)
- Uqcc3 (ubiquinol-cytochrome c reductase complex assembly factor 3)
- Uqcr10 (ubiquinol-cytochrome c reductase, complex III subunit X)
- Uqcr11 (ubiquinol-cytochrome c reductase, complex III subunit XI)
- Uqcrb (ubiquinol-cytochrome c reductase binding protein)
- Uqcrc1 (ubiquinol-cytochrome c reductase core protein 1)
- Uqcrc2 (ubiquinol cytochrome c reductase core protein 2)
- Uqcrfs1 (ubiquinol-cytochrome c reductase, Rieske iron-sulfur polypeptide 1)
- Uqcrh (ubiquinol-cytochrome c reductase hinge protein)
- Uqcrq (ubiquinol-cytochrome c reductase, complex III subunit VII)
